Organism: Candida albicans SC5314
Source: Gene Ontology annotations
Aspect: biological process
Evidence codes: IBA biological aspect of ancestor

Genes annotated directly (3):
- CAALFM_C112480WA (uncharacterized protein): involved in, IBA
- CAALFM_C400740WA (ribonuclease P/MRP protein subunit): involved in, IBA
- POP3 (Pop3p): involved in, IBA

GO term: intronic box C/D snoRNA processing
Any process involved in the conversion of a primary box C/D type small nucleolar RNA (snoRNA) transcript that resides within, and is processed from, the intron of a pre-mRNA into a mature box C/D snoRNA.
Identifier: GO:0034965
Parent terms: is a intronic snoRNA processing; is a box C/D sno(s)RNA processing
